GO term: positive regulation of protein targeting to membrane
Species: Dictyostelium discoideum
Database: Gene Ontology annotations
Description: Any process that increases the frequency, rate or extent of the process of directing proteins towards a membrane, usually using signals contained within the protein.
Identifier: GO:0090314
Parent terms: is a positive regulation of cellular process; is a regulation of protein targeting to membrane; is a positive regulation of establishment of protein localization
Regulates: positively regulates protein targeting to membrane
Aspect: biological process
Evidence codes: IBA biological aspect of ancestor

Genes annotated directly (1):
- DDB_G0269546 (C2 calcium-dependent membrane targeting domain-containing protein): involved in, IBA
